Gene set: MAP3K14
Organism: Homo sapiens
Source: Harmonizome dataset Hub Proteins Protein-Protein Interactions
Set type: hub protein
Association: protein-hub protein associations from aggregated protein-protein interaction data
Measurement: association by data aggregation
mitogen-activated protein kinase kinase kinase 14. This gene encodes mitogen-activated protein kinase kinase kinase 14, which is a serine/threonine protein-kinase. This kinase binds to TRAF2 and stimulates NF-kappaB activity. It shares sequence similarity with several other MAPKK kinases. It participates in an NF-kappaB-inducing signalling cascade common to receptors of the tumour-necrosis/nerve-growth factor (TNF/NGF) family and to the interleukin-1 type-I receptor. [provided by RefSeq, Jul 2008] (NCBI Entrez Gene Database, 9020)
Link: http://www.ncbi.nlm.nih.gov/gene/9020

Genes (163):
DDX21, MYBBP1A, RPL22, RPS11, IKBKB, HSPA6, RPL18, TUBB, RUVBL2, HSPA1L, QARS, NFKBIA, MAP3K7, CAD, ELP1, HSPA8, RPS18, GRB14, IARS1, ATP5F1A, HNRNPA1, IL1R1, RPS10, RPS17, ARRB2,
RARA, RPLP2, RIPK1, RPL23, RPLP0P6, DDX5, RPL7A, MAP3K1, RPL27A, RPS4X, RPL10L, RPL3, NLRP12, RARS1, MAPK3, ALPL, ARRB1, TRAF1, RSL1D1, RPL10, RPS5, BAG2, RPL13, RIGI, SSB,
SFPQ, MAP2K4, TRAF6, RPL24, YBX3, ILF2, RPL27, TUBB2A, RPL8, WASF1, RAP1B, RPL4, RPL6, RPL5, STUB1, HSP90AA1, BYSL, CASP10, GAPDH, EGFR, ALK, FAU, EEF1A1, TUBA3D, NFKB2,
TSR1, MAVS, TUBA4A, PABPC1, REL, RPS7, H1-4, BIRC3, RPS15A, NUCLEOLIN, BIRC2, TANK, NPM1, MAP3K14, RPL30, TUBB3, RPS24, TUBB4A, HSPA5, RPS6, GRB10, RPL7, ACTG1, GRB7, RPL9,
RPS9, RPL11, RPS23, GRWD1, STAU1, RPS2, EPRS1, RPLP0, DHX9, MAP3K8, RPS3A, RPL10A, CFLAR, PAK1, HSPA1A, RPL32, RUVBL1, TRAF3, MLXIPL, C1QBP, HSPA9, PELI3, RRP12, TUBA3C, CDC37,
EDAR, RPL14, TIMM50, YBX1, RPS8, RPL17, CASP3, PEBP1, RPL35, RPS20, CALM2, NOD2, HNRNPM, TRAF5, FBL, RPS12, RPL15, RPS3, NCK1, DDX3X, TUBB2B, RPS13, HNRNPU, TRAF3IP2, HSP90AB1,
CALM3, TRAF2, RPS16, GLUD1, CHUK, EXOSC10, CASP8, GLUD1P5, DNAJA1, NOTCH3, ACTB, CALM1, IKBKG
